# functioning pituitary adenoma

Organism: Homo sapiens
Source: DISEASES (Jensen lab), knowledge channel; confidence from 1 to 5

Genes annotated directly (1):
- PRL (prolactin): confidence 4, AmyCo

Identifier: DOID:5395
Synonyms: secretory adenoma of the pituitary gland
Parent terms: is a pituitary adenoma
Child terms with annotated genes: prolactinoma (1)
